Organism: Homo sapiens
Source: Enrichr library Rummagene transcription factors
Set type: gene sets mined from supplementary tables of open-access papers
Resource: https://rummagene.com/

Genes (49):
FMR1NB, TRIM38, SEMA4D, LSM6, ALKBH6, SERTAD2, LMNB2, MAGEA6, STX18, PDPK2P, DDX42, GALNT18, CRTAM, MAGEA4, MAGEA11, CACNG5, SUPT5H, BRF1, PDPK1, CARD10, KRT39, OR1E1, CCL3L1, WT1, FN1,
MAGEA9, SLC36A2, HCAR1, EGLN2, CARMIL1, EDC3, CCDC71, MAGEA3, SLC25A51, CCL3, CCL18, ALAS1, NNAT, SLC25A52, MAGEA8, TWIST1, COLGALT1, TBL2, CCL3L3, CST6, GNRH1, MAGEA10, OR1E3, MAGEA9B

Gene set: PMC3470785-NIHMS377161-supplement-3.pdf-548-POU6F1 POU6F1
Study: PMC3470785
